Organism: Homo sapiens
Source: miEAA, miRTarBase mature

microRNAs (40):
hsa-miR-106a-5p hsa-miR-106b-5p hsa-miR-126-5p hsa-miR-17-5p hsa-miR-186-3p hsa-miR-20a-5p hsa-miR-20b-5p hsa-miR-302a-3p hsa-miR-302b-3p hsa-miR-302c-3p hsa-miR-302d-3p hsa-miR-302e hsa-miR-372-3p hsa-miR-373-3p hsa-miR-4438 hsa-miR-4731-5p hsa-miR-4795-3p hsa-miR-5089-5p hsa-miR-512-3p hsa-miR-519d-3p hsa-miR-520a-3p hsa-miR-520b-3p hsa-miR-520c-3p hsa-miR-520d-3p hsa-miR-520e-3p
hsa-miR-520g-3p hsa-miR-520h hsa-miR-526b-3p hsa-miR-5589-5p hsa-miR-5689 hsa-miR-5702 hsa-miR-619-5p hsa-miR-6504-3p hsa-miR-6506-5p hsa-miR-652-3p hsa-miR-6890-3p hsa-miR-7151-3p hsa-miR-888-5p hsa-miR-93-5p hsa-miR-937-5p

microRNA set: SLC12A6
